oxidative stress resistance: decreased (plumbagin)
Candida albicans SC5314, Candida Genome Database phenotype annotations

Parent terms: is a oxidative stress resistance: decreased

Genes whose perturbation gives this phenotype (2):
- PHO84 (phosphate transporter): null, homozygous diploid, classical genetics PMID:30059535
- WSS1: reduction of function, homozygous diploid, classical genetics PMID:40702097; null, homozygous diploid, classical genetics PMID:40702097
